Organism: Homo sapiens
Source: Harmonizome dataset GO Biological Process Annotations 2023
Set type: biological process
Association: gene-biological process associations from curated gene annotations
Measurement: association by literature curation

Genes (9):
- TMSB4X (thymosin beta 4 X-linked)
- SCIN (scinderin)
- TWF2 (twinfilin actin binding protein 2)
- TMSB10 (thymosin beta 10)
- TMSB15A (thymosin beta 15A)
- TWF1 (twinfilin actin binding protein 1)
- GSN (gelsolin)
- TMSB4Y (thymosin beta 4 Y-linked)
- PFN4 (profilin family member 4)

Gene set: sequestering of actin monomers
The selective interaction of actin monomers with specific molecules that inhibit their polymerization by preventing their access to other monomers. (Gene Ontology, GO_0042989)
Link: http://amigo.geneontology.org/amigo/term/GO_0042989
